Organism: Rattus norvegicus
Source: Rat Genome Database disease ontology annotations
Evidence codes: ISO sequence orthology

Genes annotated directly (1):
- Pik3cg (phosphatidylinositol-4,5-bisphosphate 3-kinase, catalytic subunit gamma): ISO from OMIM; ISO from ClinVar PMID:25360116

Disease: immunodeficiency 97
A T cell and NK cell immunodeficiency that is characterized by variable features and and that has material basis in compound heterozygous mutation in the PIK3CG gene on chromosome 7q22.
Identifier: DOID:0061067
Synonyms: IMD97; immunodeficiency 97 with autoinflammation
Parent terms: is a autosomal recessive disease; is a T cell and NK cell immunodeficiency; is a Hereditary Autoinflammatory Diseases
